Organism: Sus scrofa
Source: Gene Ontology annotations
Aspect: molecular function
Evidence codes: IEA electronic annotation

Genes annotated directly (5):
- ATR (ATR serine/threonine kinase): enables, IEA
- MSH2 (mutS homolog 2): contributes to, IEA
- MSH6 (mutS homolog 6): contributes to, IEA
- TREX1 (three prime repair exonuclease 1): enables, IEA
- WRN (WRN RecQ like helicase): enables, IEA

GO term: MutLalpha complex binding
Binding to a MutLalpha mismatch repair complex.
Identifier: GO:0032405
Parent terms: is a mismatch repair complex binding
